ZNF677 (zinc finger protein 677)
Homo sapiens, ChEA3, GTEx co-expression library

Content: the 300 genes whose expression follows the factor's most closely across GTEx samples

Co-expressed genes (300):
ZNF829, GPR135, AKR1E2, CCDC89, ALMS1, MEX3C, ZC3H14, SPMIP4, KLHL10, SPESP1, ACTRT3, TBX18-AS1, TEX56P, CATSPERT, BAG5, CCDC116, ADAM21, DDX20, ZC3H11D, CFAP97D1, PACRGL, ERICH2, ODF2, ADAM32, AKNAD1,
MISFA, NT5C1B, RNF148, TMCO2, JHY, EFCAB6, SUN3, CSMD2-AS1, ADAM29, CALR3, CCIN, EQTN, GARIN1B, GTSF1L, HSF2BP, PGK2, SMG7-AS1, DAB1-AS1, IHO1, PDCL2, CIMIP4, RGS22, FBXO39, BOD1L2, PLCZ1,
IGSF11-AS1, IQCF1, ACTL7A, LINC00927, CCDC185, LARGE-AS1, COIL, TEX55, UBL4B, LYZL2, DDI1, SPACA1, GSG1, TEX35, FNDC8, CNBD2, TXNDC2, UBQLN3, TSSK4, SOX30, STARD13-AS, SAXO1, SPATA12, BANF2, CST13P,
TCP11, BPIFA3, SPATA31G1, SPACA7, FBXO24, FAM186B, TBC1D21, ODF1, AKAP3, KIF2B, ASB17, CRISP2, SPATA19, SPATA31F1, ZFAND4, CCDC196, TEX38, PRSS54, LINC01095, LYZL1, GAPDHS, IRGC, ADAD1, TEKT3, FTMT,
SRRM5, CHCT1, CCDC70, LEMD1, TSACC, HMGB4, IQCF3, TBATA, TMCO5A, RGSL1, TULP2, TTLL5, MLF1, SPMIP5, LINC01304, RNF151, LINC01539, ALKBH3-AS1, SMCP, CAPZA3, GARIN3, ACTL7B, TMEM270, ACTRT2, RNF133,
C9orf153, ACSBG2, NUP155, PROCA1, IQUB, PIH1D2, LINC01350, CIMIP2A, TPPP2, SPATA46, SSMEM1, ZNRF4, ACRV1, LINC00635, SUN5, CABYR, TSKS, CAGE1, TEX46, IZUMO2, CASC16, PP2D1, BTG4, ACTL9, GK2,
TEKT5, SLIT2-IT1, CCDC27, UBE2U, SPMAP2, C20orf141, SPATA42, TPD52L3, PHACTR2-AS1, TRIML1, LYZL4, IQCF2, LINC01760, LINC02583, C16orf82, CEP295NL, TEX53, ROPN1B, SPATA4, C10orf120, H1-7, CCT8L2, CCDC54, FSCN3, C11orf65,
CCDC182, TMEM210, TMEM239, SPATA9, DEUP1, TTC29, LINC03156, DCAF1, SPA17, LINC00710, DNAJB8, PRSS37, ROPN1, MAEL, SPATA6, SPEM1, IPO5, FANCD2OS, NKAPL, TSBP1, PRR30, GARIN2, LRRC74A, DNAJC5B, CCDC158,
TNP1, C10orf62, OAZ3, ST7-OT4, PFN4, MARCHF10, PPP1R2B, C1orf185, FNDC11, FAM217A, CYLC2, PDHA2, LINC00347, RFPL3S, MACROD2-AS1, FAM221B, LCA5L, SPMIP3, CT62, PAPOLB, DRICH1, SLIT1-AS1, GARIN5B, CBY2, LRRC18,
PHF7, SPATA3, CATSPERZ, FSCB, SPZ1, MEX3B, LINC01676, LINC00616, TSGA13, CCDC87, KLF17, WBP2NL, TSPAN16, LINC02901, CCDC63, OR2H1, ZBTB20, CPA5, PJVK, KRABD1, PIPSL, RNF126P1, CDIPTOSP, MBD3L1, SPACA4,
GALNTL5, PWRN2, SPACA3, SLC9B1, PABPC3, LINC00301, ACR, CCDC83, CCDC169, LRRD1, MS4A6E, C8orf74, RNF38, RPL39L, DBIL5P, TTLL8, MROH2B, SPPL2C, SEPTIN12, KCNU1, SPATA17, CCDC7, RGPD4-DT, KDM4D, TEX51,
RPL10L, ACTL10, ERICH6, LINC01471, LRRIQ3, TRIM42, NUPR2, C9orf43, PRSS55, TEX36-AS1, FAM228A, TEX44, NUTM1, ERVW-1, CCER1, AGBL5, MIR663AHG, COX8C, TCP10L, TTC23L, ZBTB20-AS1, GABRG3-AS1, LINC01919, PRM1, PACRG-AS2
